telencephalic nucleus
Danio rerio, Alliance of Genome Resources curated wild-type expression

Identifier: ZFA:0001660
Parent terms: is a brain nucleus; part of telencephalon
Child terms with annotated genes: caudal zone of dorsal telencephalon (40); nucleus taeniae (1); medial zone of dorsal telencephalon (57); central zone of dorsal telencephalon (23); dorsal zone of dorsal telencephalon (16); lateral zone of dorsal telencephalon (46); nucleus of the tract of the anterior commissure (5); periventricular nucleus of ventral telencephalon (94); peripheral nucleus of ventral telencephalon (48)
Aspect: zebrafish anatomy

Genes expressed here (7):
- drd2l (dopamine receptor D2 like): (Hatching:Long-pec, RNA in situ) PMID:15188433; (Larval:Day 5, RNA in situ) PMID:15188433
- atp6v0cb (ATPase H+ transporting V0 subunit cb): (Pharyngula:Prim-5, RNA in situ) PMID:20839327
- drd3 (dopamine receptor D3): (Pharyngula:Prim-25, RNA in situ) PMID:15188433; (Pharyngula:Prim-5, RNA in situ) PMID:15188433
- sema4c (sema domain, immunoglobulin domain (Ig), transmembrane domain (TM) and short cytoplasmic domain, (semaphorin) 4C): (Hatching:Pec-fin, immunohistochemistry) PMID:25490391
- igsf21a (immunoglobin superfamily, member 21a): (Hatching:Pec-fin, RNA in situ) PMID:25490391
- drd2b (dopamine receptor D2b): (Pharyngula:Prim-25, RNA in situ) PMID:15188433
- robo1 (roundabout, axon guidance receptor, homolog 1 (Drosophila)): (Pharyngula:Prim-15, immunohistochemistry) PMID:25490391

Further genes annotated to more specific terms (134):
- dlx1a (distal-less homeobox 1a)
- alpl (alkaline phosphatase, biomineralization associated)
- fdx1 (ferredoxin 1)
- pcdh19 (protocadherin 19)
- vax1 (ventral anterior homeobox 1)
- gmfb (glia maturation factor, beta)
- dacha (dachshund a)
- dlx6a (distal-less homeobox 6a)
- mdkb (midkine b)
- gad1b (glutamate decarboxylase 1b)
- letm1 (leucine zipper and EF-hand containing transmembrane protein 1)
- septin8a (septin 8a)
- dre-mir-222 (microRNA 222)
- nlgn2b (neuroligin 2b)
- ghsrb (growth hormone secretagogue receptor b)
- auts2b (activator of transcription and developmental regulator AUTS2 b)
- slc17a6a (solute carrier family 17 member 6a)
- foxj1a (forkhead box J1a)
- hrh3 (histamine receptor H3)
- sox2 (SRY-box transcription factor 2)
- hsd3b1 (hydroxy-delta-5-steroid dehydrogenase, 3 beta- and steroid delta-isomerase 1)
- ghsra (growth hormone secretagogue receptor a)
- adipor1a (adiponectin receptor 1a)
- rxfp3.2b (relaxin family peptide receptor 3.2b)
- zic5 (Zic family zinc finger 5)
- cyp21a2 (cytochrome P450 family 21 subfamily A member 2)
- septin8b (septin 8b)
- kiss1ra (KISS1 receptor a)
- dyrk1aa (dual-specificity tyrosine-(Y)-phosphorylation regulated kinase 1A, a)
- prom1a (prominin 1a)
- adipor2 (adiponectin receptor 2)
- six6a (SIX homeobox 6a)
- nlgn1 (neuroligin 1)
- htr1d (5-hydroxytryptamine receptor 1D)
- prr12b (proline rich 12b)
- ucn1 (urocortin 1)
- crhb (corticotropin releasing hormone b)
- prl2 (prolactin 2)
- pcp4a (Purkinje cell protein 4a)
- prok2 (prokineticin 2)
- bcl6aa (BCL6 transcription repressor aa)
- ednraa (endothelin receptor type Aa)
- hcrt (hypocretin neuropeptide precursor)
- myo10l1 (myosin X, like 1)
- opn5 (opsin 5)
- isl1a (ISL LIM homeobox 1a)
- tac3a (tachykinin precursor 3a)
- grm1b (glutamate metabotropic receptor 1b)
- cyp11a1.2 (cytochrome P450 family 11 subfamily A member 1, tandem duplicate 2)
- lrrtm4l1 (leucine rich repeat transmembrane neuronal 4 like 1)
- creb1a (cAMP responsive element binding protein 1a)
- calb2b (calbindin 2b)
- ucp2 (uncoupling protein 2)
- dre-mir-153a (microRNA 153a)
- prdm12b (PR domain containing 12b)
- adra2a (adrenoceptor alpha 2A)
- grm8a (glutamate metabotropic receptor 8a)
- zic2a (zic family member 2 (odd-paired homolog, Drosophila), a)
- maoa (monoamine oxidase a)
- prdm16 (PR domain containing 16)
- id4 (inhibitor of DNA binding 4)
- ar (androgen receptor)
- myo5aa (myosin VAa)
- rab33ba (RAB33B, member RAS oncogene family a)
- id2a (inhibitor of DNA binding 2a)
- slco1c1 (solute carrier organic anion transporter family, member 1C1)
- anos1a (anosmin 1a)
- cyp17a1 (cytochrome P450 family 17 subfamily A member 1)
- pmch (pro-melanin-concentrating hormone)
- nlgn4xb (neuroligin 4 X-linked b)
- fbrsl1 (fibrosin like 1)
- spred2b (sprouty related EVH1 domain containing 2b)
- auts2a (activator of transcription and developmental regulator AUTS2 a)
- fosab (Fos proto-oncogene, AP-1 transcription factor subunit b)
- dlx5a (distal-less homeobox 5a)
- dre-mir-221 (microRNA 221)
- cyp11a1.1 (cytochrome P450 family 11 subfamily A member 1, tandem duplicate 1)
- pou3f3b (POU class 3 homeobox 3b)
- rab33a (RAB33A, member RAS oncogene family)
- septin5a (septin 5a)
- zbtb18 (zinc finger and BTB domain containing 18)
- bhlhe40 (basic helix-loop-helix family, member e40)
- six3b (SIX homeobox 3b)
- anos1b (anosmin 1b)
- adcyap1b (adenylate cyclase activating polypeptide 1b)
- septin3 (septin 3)
- gfra1a (gdnf family receptor alpha 1a)
- pin1 (peptidylprolyl cis/trans isomerase, NIMA-interacting 1)
- mdka (midkine a)
- adipor1b (adiponectin receptor 1b)
- gfra1b (gdnf family receptor alpha 1b)
- slc2a3a (solute carrier family 2 member 3a)
- cyp17a2 (cytochrome P450, family 17, subfamily A, polypeptide 2)
- pou3f1 (POU class 3 homeobox 1)
- tac1 (tachykinin precursor 1)
- mir92b (microRNA 92b)
- nlgn4xa (neuroligin 4 X-linked a)
- angpt1 (angiopoietin 1)
- grm8b (glutamate metabotropic receptor 8b)
- nlgn3a (neuroligin 3a)
- npy (neuropeptide Y)
- bpifcl (BPI fold containing family C, like)
- pcdh17 (protocadherin 17)
- gnrh3 (gonadotropin-releasing hormone 3)
- gfap (glial fibrillary acidic protein)
- crhbp (corticotropin releasing hormone binding protein)
- mtbl (metallothionein-B-like)
- myclb (MYCL proto-oncogene, bHLH transcription factor b)
- nlgn2a (neuroligin 2a)
- mchr1b (melanin-concentrating hormone receptor 1b)
- kiss1rb (KISS1 receptor b)
- rbfox1 (RNA binding fox-1 homolog 1)
- mchr1a (melanin-concentrating hormone receptor 1a)
- fdx1b (ferredoxin 1b)
- dyrk1ab (dual-specificity tyrosine-(Y)-phosphorylation regulated kinase 1A, b)
- id3 (inhibitor of DNA binding 3)
- tafa2
- hsd3b2 (hydroxy-delta-5-steroid dehydrogenase, 3 beta- and steroid delta-isomerase 2)
- mt2 (metallothionein 2)
- sub1a (SUB1 regulator of transcription a)
- cyp11c1 (cytochrome P450, family 11, subfamily C, polypeptide 1)
- zic6 (zic family member 6)
- septin5b (septin 5b)
- dlx2a (distal-less homeobox 2a)
- hsd11b2 (hydroxysteroid 11-beta dehydrogenase 2)
- kiss2 (kisspeptin 2)
- pgr (progesterone receptor)
- prr12a (proline rich 12a)
- id2b (inhibitor of DNA binding 2b)
- id1 (inhibitor of DNA binding 1, HLH protein)
- mpz (myelin protein zero)
- kcnk10a (potassium two pore domain channel subfamily K member 10a)
- znf536 (zinc finger protein 536)
- gad2 (glutamate decarboxylase 2)
